Organism: Homo sapiens
Source: DisGeNET, all sources
Class: Pathologic Function

Score 0.1 to 0.3 (115):
ACADL ACTA1 BIN1 SLC25A4 CAPN3 CASQ1 CAV3 CHAT CHRNA1 CHRNB1 CHRND CHRNE CLCN1 COL6A1 COL6A2 COL6A3 COL12A1 COL13A1 CRYAB DES DMD DNM2 EMD FKTN FGF8
FGFR1 FHL1 GAS1 GLI2 GYG1 HNRNPA1 HNRNPA2B1 ITGA7 LAMP2 LMNA LRP4 MUSK MYF6 MYH7 MYL2 MYO9A NEB NODAL PLEC POLG PTCH1 RAPSN RYR1 SCN4A SGCA
SGCG SHH SIX3 SLC18A3 SLC25A1 SNAP25 STIM1 VAMP1 CRIPTO TGIF1 TIA1 TK2 TNNT1 TPM2 TPM3 TTN VCP ZIC2 DYSF FOXH1 HACD1 LARGE1 TRIP4 MYOT BAG3
GNE KLHL41 POMT1 LDB3 POLG2 TRIM32 SYNE2 SYNE1 TNPO3 TOR1AIP1 DLL1 ACAD9 LRP12 RRM2B CDON ABHD5 SAR1B SUFU MAP3K20 DPM3 MSTO1 KLHL9 TWNK SELENON SLC5A7
MTMR14 FKRP TMEM43 MYH14 MYPN ORAI1 DISP1 SYT2 ANO5 AK9 DOK7 AGRN KBTBD13 CRPPA TTN-AS1

Disease: EMG: myopathic abnormalities
UMLS: C4021726
